Organism: Mus musculus
Source: miEAA, GO Annotations indirect mature

microRNAs (10):
mmu-miR-1192 mmu-miR-1195 mmu-miR-21a-5p mmu-miR-3065-5p mmu-miR-3082-5p mmu-miR-3089-5p mmu-miR-495-3p mmu-miR-668-3p mmu-miR-713 mmu-miR-759

microRNA set: acetylcholine-mediated vasodilation involved in regulation of systemic arterial blood pressure (GO:0003069)
